# outer ear morphogenesis (GO:0042473)

Organism: Rattus norvegicus
Source: miEAA, GO Annotations indirect mature

microRNAs (2):
rno-miR-214-3p rno-miR-290
